GO term: cellular bud tip
Species: Candida albicans SC5314
Database: Gene Ontology annotations
Description: The end of a cellular bud distal to the site of attachment to the mother cell.
Identifier: GO:0005934
Parent terms: is a site of polarized growth; part of cellular bud
Child terms with annotated genes: cellular bud tip polarisome (2)
Aspect: cellular component
Evidence codes: IBA biological aspect of ancestor; IDA direct assay

Genes annotated directly (10):
- BNI1 (formin): located in, IDA PMID:18923418; IDA PMID:15914538
- CDC42 (Rho family GTPase): located in, IDA PMID:12477786; IDA PMID:16467473
- CRL1 (Rho family GTPase): located in, IDA PMID:17351079
- KAR9 (Kar9p): located in, IDA PMID:15914538
- MYO5 (myosin 5): located in, IDA PMID:12455956
- NUM11: is active in, IBA
- SEC15 (Rab GTPase-binding exocyst subunit): located in, IDA PMID:17504812
- SEC3 (GTP-Rho binding exocyst subunit): located in, IDA PMID:17504812
- SEC4 (Rab family GTPase): located in, IDA PMID:17504812
- SPA2 (Spa2p): located in, IDA PMID:12940995 | is active in, IBA

Further genes annotated to more specific terms (1):
MLC1
